# pyrimidine-containing compound salvage

Organism: Danio rerio
Source: Gene Ontology annotations
Aspect: biological process
Evidence codes: IEA electronic annotation

Any process that generates a pyrimidine-containing compound, a nucleobase, nucleoside, nucleotide or nucleic acid that contains a pyrimidine base, from derivatives of them without de novo synthesis.

Genes annotated directly (3):
- uckl1b (uridine-cytidine kinase 1-like 1b): involved in, IEA
- uckl1a (uridine-cytidine kinase 1-like 1a): involved in, IEA
- si:ch211-243j20.2 (si:ch211-243j20.2): involved in, IEA

Further genes annotated to more specific terms (5):
uck1, uck2a, uck2b, nme6, upp1

Identifier: GO:0008655
Parent terms: is a metabolic compound salvage; is a pyrimidine-containing compound biosynthetic process
Child terms with annotated genes: pyrimidine nucleotide salvage (8)
